fungal-type cell wall beta-glucan biosynthetic process (GO:0070880)
Saccharomyces cerevisiae, YeastEnrichr library GO Biological Process 2018

Set type: genes annotated to a Gene Ontology biological process

Genes (9):
GAS2, KRE5, GAS3, KAR2, GAS5, ROT2, CWH41, GAS1, GAS4
